Gene set: PMC12146336-Data_Sheet_1.pdf-131-ENSG00000119508_NR4A3
Species: Homo sapiens
Database: Harmonizome dataset Rummagene Transcription Factor Associations 2026
Study: PMC12146336
Set type: transcription factor
Association: gene-transcription factor associations from automated text-mining of biomedical literature
Measurement: association by text-mining

Genes (19):
CXCL1, CXCL10, CXCL11, CXCL2, CXCL3, DENND5A, DUSP1, EFNA1, F2RL1, JUNB, KDM6B, LAMB3, NFKBIA, NR4A1, PLK2, RHOB, STAT5A, TUBB2A, ZC3H12A
